Gene set: body wall muscle morphology variant WBPhenotype:0000926
Species: Caenorhabditis elegans
Database: WormEnrichr library Phenotypes WormBase 2018
Set type: genes associated with a phenotype

Genes (42):
acs-20, atn-1, bar-1, C13A2.8, cdc-42, cua-1, cyk-1, daf-16, exc-14, F53E2.2, hgap-2, lev-11, mag-1, pad-2, pals-22, pals-25, pat-3, pcyt-1, pqn-96, rho-1, sacm-1L, srd-42, sup-12, tbc-7, tbx-8,
tlf-1, top-1, unc-105, unc-112, unc-115, unc-15, unc-22, unc-27, unc-45, unc-54, unc-60, unc-82, unc-94, unc-96, unc-98, vps-33.1, wip-1
